GO term: viral budding via host ESCRT complex
Species: Gallus gallus
Database: Gene Ontology annotations
Description: Viral budding which uses a host ESCRT protein complex, or complexes, to mediate the budding process.
Identifier: GO:0039702
Parent terms: is a viral budding
Aspect: biological process
Evidence codes: IEA electronic annotation

Genes annotated directly: involved in, IEA (11):
CHMP1B, CHMP2A, CHMP2B, CHMP3, CHMP4C, CHMP5, CHMP7, VPS37B, VPS37C, VPS4A, VPS4B
